# uridine biosynthetic process

Organism: Danio rerio
Source: Gene Ontology annotations
Aspect: biological process
Evidence codes: IBA biological aspect of ancestor

The chemical reactions and pathways resulting in the formation of uridine, uracil riboside, a ribonucleoside very widely distributed but occurring almost entirely as phosphoric esters in ribonucleotides and ribonucleic acids.

Genes annotated directly (1):
- cdaa (cytidine deaminase a): involved in, IBA

Identifier: GO:0046109
Synonyms: uridine anabolism; uridine biosynthesis; uridine formation; uridine synthesis
Parent terms: is a uridine metabolic process; is a pyrimidine ribonucleoside biosynthetic process
